Set: PMC7843016-pone.0246106.s007.docx-1-Ani Down Met Up
Species: Homo sapiens
Database: Enrichr library Rummagene signatures
Study: PMC7843016
Set type: gene sets mined from supplementary tables of open-access papers
Resource: https://rummagene.com/

Labelled up (22):
- ADRA1A (adrenoceptor alpha 1A)
- ARHGDIA (Rho GDP dissociation inhibitor alpha)
- BIN2 (bridging integrator 2)
- FAAP24 (FA core complex associated protein 24)
- GSTM1 (glutathione S-transferase mu 1)
- GSTM5 (glutathione S-transferase mu 5)
- IL27RA (interleukin 27 receptor subunit alpha)
- LRRC14 (leucine rich repeat containing 14)
- MNX1 (motor neuron and pancreas homeobox 1)
- PACSIN3 (protein kinase C and casein kinase substrate in neurons 3)
- PRB1 (proline rich protein BstNI subfamily 1)
- PRB2 (proline rich protein BstNI subfamily 2)
- PRB3 (proline rich protein BstNI subfamily 3)
- PRB4 (proline rich protein BstNI subfamily 4)
- PRH1 (proline rich protein HaeIII subfamily 1)
- PRH2 (proline rich protein HaeIII subfamily 2)
- RBL2 (RB transcriptional corepressor like 2)
- SRI (sorcin)
- TNFSF10 (TNF superfamily member 10)
- UNC93B1 (unc-93B1 regulator of TLR signaling)
- USB1 (U6 snRNA biogenesis phosphodiesterase 1)
- USP24 (ubiquitin specific peptidase 24)
